Organism: Homo sapiens
Source: Enrichr library DepMap WG CRISPR Screens Broad CellLines 2019
Set type: genes whose CRISPR knockout reduces the fitness of a cancer cell line
Resource: https://depmap.org/

Genes (451):
AAAS, ABCG1, ABT1, ACACA, ACD, ACOT12, ADAM11, ADCY3, ADNP, AGPAT5, AHCYL1, AIP, ANKRD11, ANKS6, AP1G2, AP3B1, ARHGDIA, ARID1A, ARL8A, ARL8B, ARMC6, ARPC2, ARSB, ASPM, ATF1,
ATG16L2, ATG4B, ATMIN, ATOSB, ATP1B3, ATP5F1A, ATP5IF1, B3GNT1, B3GNT4, B4GALT5, BCCIP, BIRC6, BOD1, BOLA1, BOLA2, BORCS5, BORCS7, BPTF, BRAF, BRD1, BRD2, BRD8, BTAF1, C22orf23, CA7,
CALCB, CAMLG, CASTOR3P, CCDC107, CCDC144A, CCDC6, CCIN, CCNF, CCS, CDC20B, CDCA3, CDH1, CDK4, CDKN2AIP, CENPP, CEP152, CEP97, CERS4, CFAP77, CHKA, CHP1, CHTF18, CHTOP, CIMIP2A, CKAP2L,
CLPB, CLPP, CLPS, CLUH, CNDP1, COA3, COA5, COA6, COG6, COG7, COIL, COMMD10, COMMD2, COMMD3, COP1, COQ5, COQ7, COX10, COX11, COX16, COX18, COX19, COX4I1, COX6B1, COXFA4,
CPAP, CRTC3, CS, CSH2, CSNK2A1, CTXN1, CYB5B, CYB5R4, DARS2, DCAF6, DCDC2B, DDA1, DDI2, DDX28, DDX39B, DET1, DGCR6L, DIDO1, DLG5, DNAJB1, DNAJC13, DOLPP1, DPF2, DPH2, DPM3,
DUSP22, DUSP4, E2F1, E2F3, ECI1, EEF1AKMT3, EIF3J, ELOA, EMC2, EMC6, EML2-AS1, EMSY, ENKD1, ENTREP3, EP300, EPC2, FABP5, FAHD2A, FAM86C1P, FANCF, FANCM, FASN, FASTKD4, FBN3, FBXW11,
FDX1, FEM1C, FFAR2, FH, FOXD3, FOXRED1, FPGS, FRG1, FSAF1, FXYD1, GABPB1, GATC, GCSH, GEMIN2, GPC1, GPI, GPS2, GSTP1, GTF3C3, GTPBP2, GTPBP8, H1-4, H2AC14, H2AC18, H2BC3,
H3C1, H3C11, H3C7, H4C1, H4C12, HAX1, HEATR3, HELZ, HIKESHI, HOXD11, HSD11B1L, HTRA2, IBA57, IFNLR1, IL36A, IPO5, IPPK, IQCC, IREB2, IRF4, ITGAV, KAT7, KCNJ11, KCNK12, KCNK4,
KEAP1, KIAA0513, KIAA1143, KIF18B, KIF20B, KIF22, KPNA6, KRAS, KRT17, KRT6A, KXD1, LAMB4, LAMTOR1, LARGE2, LARP4, LCMT1, LCN1, LCN6, LIAS, LIN52, LIN7C, LINC02875, LIPT1, LTBP3, LYZL4,
MALSU1, MAPK1, MAPKAP1, MARK2, MBLAC2, MC1R, MCAT, MDM2, MED24, MED27, MEN1, MEX3A, MGAT1, MIMS1, MITF, MOGS, MOK, MRM2, MRM3, MRPL1, MRPL22, MRPL44, MRPL46, MRPL48, MRPL58,
MRPS18C, MRPS2, MSRB1, MTCH2, MTERF3, MTG1, MTMR9, MTRF1L, MTRFR, MTRNR2L6, MYBPHL, MYCBP, NAA30, NAGLU, NAIP, NBPF15, NCOA4, NDUFA10, NDUFA5, NDUFAF1, NDUFAF4, NDUFAF7, NDUFB2, NDUFB3, NDUFB5,
NDUFB7, NDUFB9, NDUFC1, NDUFC2, NDUFS1, NDUFS3, NDUFS8, NDUFV2, NEK6, NGLY1, NGRN, NME6, NOA1, NOTO, NPIPA5, NPIPB5, NSMCE4A, NUBPL, OR2A4, OR2V2, OR3A3, OR4N2, OSBPL6, OSBPL7, OVCA2,
OXLD1, PAGR1, PALM, PASK, PAX3, PAXIP1, PDCD6IP, PDCL, PDE12, PDS5A, PGM3, PIAS1, PIK3CB, PLEC, PMM2, PNPLA6, POLE3, POLG, PPME1, PPP1R14B, PPP2R2A, PRAMEF17, PROCA1, PRODH2, PRP4K,
PRR30, PSENEN, PSME3, PUM1, PYURF, QRICH1, RAB10, RAB11A, RAB21, RAB7A, RAD1, RANBP1, RBM5, REEP1, RHOA, RHPN1, RITA1, RLN3, RPL13A, RPUSD3, RPUSD4, RRAGA, RSAD1, SACK1E, SAP130,
SCAND1, SCO1, SDF2L1, SET, SGCE, SLC16A1, SLC25A1, SLC25A28, SLC25A51, SLC35C1, SLC39A10, SLC39A9, SLC4A5, SLIRP, SLX1A, SMARCA4, SMG8, SNRPB2, SOX10, SOX15, SPACDR, SPNS1, SRRD, SRSF4, SRSF9,
ST13, STAMBP, STK40, STOML2, STT3B, SUCO, SUN2, SURF1, SYNCRIP, SYNGR1, SYT12, TADA1, TAF12, TAF3, TAF4, TAF6L, TEAD1, TEFM, TEX101, TEX22, TFAP2A, TFB1M, TIMM17A, TIPRL, TM9SF2,
TM9SF4, TMEM127, TMEM134, TMEM201, TMEM230, TMEM242, TMEM97, TRIP6, TRIT1, TRMT10C, TRMT6, TRUB2, TUB, TUBD1, TUFM, TVP23C, TXN2, TYRO3, UBQLN1, UCHL5, UGCG, UGT1A7, UQCR10, USP1, USP34,
UXS1, VCPIP1, VDAC1, VPS16, VPS26A, VPS37C, VPS45, WASHC3, WASHC4, WASHC5, WBP1L, WDR48, WDR88, WHAMM, YTHDF2, ZEB2, ZFAND5, ZFP57, ZFR, ZMYM4, ZNF283, ZNF335, ZNF593, ZNF789, ZNHIT1,
ZSWIM8

Gene list: Mel Ho
